GO term: thromboxane-A synthase activity
Species: Bos taurus
Database: Gene Ontology annotations
Description: Catalysis of the reaction: prostaglandin H(2) = thromboxane A(2).
Identifier: GO:0004796
Parent terms: is a intramolecular oxidoreductase activity
Aspect: molecular function
Evidence codes: IBA biological aspect of ancestor; IEA electronic annotation; ISS sequence or structural similarity

Genes annotated directly (1):
- TBXAS1 (thromboxane A synthase 1): enables, IEA; IBA; ISS
